Organism: Xenopus tropicalis
Source: Gene Ontology annotations
Aspect: biological process
Evidence codes: IBA biological aspect of ancestor; IEA electronic annotation

Genes annotated directly (1):
- slc33a1 (solute carrier family 33 (acetyl-CoA transporter), member 1): acts upstream of or within, IEA | involved in, IBA

GO term: acetyl-CoA transmembrane transport
The process in which acetyl-CoA is transported across a membrane. Acetyl-CoA is a derivative of coenzyme A in which the sulfhydryl group is acetylated; it is a metabolite derived from several pathways (e.g. glycolysis, fatty acid oxidation, amino-acid catabolism) and is further metabolized by the tricarboxylic acid cycle. It is a key intermediate in lipid and terpenoid biosynthesis.
Identifier: GO:0035348
Synonyms: acetyl-CoA membrane transport
Parent terms: is a acetyl-CoA transport; is a purine-containing compound transmembrane transport
